# mmu-miR-423-3p

Organism: Mus musculus
Source: RegNetwork

Targets (119):
1700037C18Rik, Abhd12, Ache, Adgrb1, Ager, AI316807, Apbb2, Armcx1, Atg4a, Atxn2, Bap1, Bbc3, Bcorl1, Bin1, C87436, Ca13, Ccdc30, Cdkal1, Celf4, Cenpb, Chd3, Chd4, Cish, Cnep1r1, Cntnap1,
Csnk1d, Cspg5, Csrnp2, Cyp27b1, Dach1, Ddx1, Dennd5a, Dmrtb1, Dnajb11, Dnajb12, Dpt, Egr4, Ehd1, Eif4ebp1, Endou, Fam229a, Fam3c, Fgfr1, Fgfr2, Fstl4, Gabarap, Gabbr2, Gapvd1, Gm11961, Grik5,
Hic2, Hsph1, Htra1, Ift43, Il11ra2, Inppl1, Ipo4, Irf1, Itpr3, Jagn1, Kcnd2, Kcnh3, Kctd11, Kctd2, Klhl29, Lrfn2, Map7d1, Mapk4, Mapk7, Mrpl9, Mypn, Nckap5l, Ndel1, Ndufb11, Nol4,
Notch2, Noto, Nup98, Odz2, Pabpc1, Pde2a, Pde3a, Pdgfrb, Pef1, Pias3, Pikfyve, Pla2g15, Plaat1, Pnma1, Ppp2r5c, Psd2, Ptpn1, Qki, Rap2c, Rapgef3, Rhod, Rock1, Rpgr, Rprm, Saraf,
Sema7a, Shf, Smim3, Spop, Spr, Supt6, Tab2, Tceanc2, Tet3, Tmem161b, Tmprss11f, Tuba4a, Txndc16, Ube2q2, Ubtf, Vkorc1l1, Wbp1, Wiz, Zc3h11a
